# Fatty acid measurement

Organism: Homo sapiens
Source: DisGeNET, all sources
Class: Laboratory Procedure

Score 0.1 to 0.3 (50):
C1S, MYRF, TMEM258, CHRM3, CNN3, DOCK1, FEN1, GALNT2, GCKR, IL5RA, FADS1, MYO10, PDE1C, PTPRD, PKD2L1, PPT2, FADS2, LPGAT1, LPCAT3, LHFPL6, DLEU1, EMG1, PHB2, CAMTA1, TRIM58,
PHF21A, NUB1, ATP8A2, ELOVL2, HIF1AN, SPC25, DIAPH3, COG3, SNX29, TPTE2, SFXN5, ESCO1, MYO3B, LINC02135, ABHD3, ALG14, ZNF804B, ERVMER61-1, SHISA9, TLCD4-RWDD3, PPT2-EGFL8, LINC01081, LINC01483, SLC7A14-AS1, LINC01519

UMLS: C1281901
